Organism: Homo sapiens
Source: miEAA, miRTarBase mature

microRNAs (2):
hsa-miR-16-5p, hsa-miR-615-3p

microRNA set: MRPL21
